Organism: Homo sapiens
Source: miEAA, miRTarBase mature

microRNAs (10):
hsa-miR-1299, hsa-miR-3179, hsa-miR-3202, hsa-miR-335-5p, hsa-miR-4533, hsa-miR-6128, hsa-miR-6805-5p, hsa-miR-6846-5p, hsa-miR-6848-5p, hsa-miR-875-3p

microRNA set: HMCN1
